Organism: Homo sapiens
Source: Harmonizome dataset COMPARTMENTS Text-mining Protein Localization Evidence Scores
Set type: cellular component
Association: protein-cellular component associations from automated text-mining of biomedical literature
Measurement: association by text-mining

Genes (1651):
APOB FN1 CRP ALB F2 SERPINC1 APOE INS BGLAP LPA F3 PLG APOA1 IGF1 TGFB1 VWF ALPL ALPG ALPP MMP2 COG2 ACAN IGFBP3 MMP9 PLAT
MMP1 LPL COL1A2 TIMP1 FTL FTH1 TF SERPINE1 LDLR F7 IGFBP1 F8 CETP ITGA2B IL6 DCN IGFBP2 SERPINF2 MMP13 SPP1 COL1A1 BMP2 TNF ACE APOA2
CCN2 PTH SEBOX FGF2 LCAT SCARB1 TNC PON1 MMP3 TIMP2 IL1B CD44 APOC3 SELP SOX9 TTR F5 COL2A1 CD79A ICAM1 NID1 BGN RUNX2 FBN1 LEP
CCL2 IGFBP5 OLR1 COL7A1 CD36 LOX HMGCR LAMB2 MMP14 PROS1 HP HPR SCARB2 PPBP FBL IBSP VCAM1 SHBG ITGA2 ABCA1 SPARC CD4 VEGFA HBA2 SOD2
SERPINH1 HBA1 CSN1S1 THBD SMAD2 CD34 PCSK9 CDK5 COL18A1 PLAU GOT2 VCAN PF4 COL4A3 ITGB3 GOT1 GP6 HFE TNFRSF11B COL17A1 IAPP NOS3 COL3A1 MMP8 MPO
COMP AMH MTTP COL4A5 SAA1 SELE BMP7 AKT1 PLA2G7 F12 TGFB3 ELN SDC2 FMOD MMP7 SMAD3 PPARG F2R LYZ CD68 IGFBP6 IL1A SP7 CP B2M
FBLL1 TGFB2 PLTP LIPC FGF1 LUM CASP3 CAT GGT1 PCNA F9 KNG1 PLA2G1B ACP3 ELANE TFRC PDGFB COL10A1 GPX1 IL10 FGB TIMP3 INHA GPX4 GPX5
ITGAM APOC2 CDH1 COL4A1 PAPPA CTSK IGF2 TSPO TP53 CDKN2A FGA JUN IVD CYP7A1 AFP FGG CD40LG PTGS2 C3 TFPI SMAD7 PCLAF PRNP REN THBS1
APOH HAMP MYDGF IHH FST MTHFR COL6A1 EDA TGM4 COL4A4 ANXA5 RETN APCS CST3 DDR2 COL5A1 SRC HPSE DAG1 CXCL8 ITGA6 DDR1 ACHE ADAMTS4 APOA5
EDN1 ITGB1 CSF2 CPB2 ADAMTS5 FBN2 PTHLH BMP1 ESR1 GCG CDKN2D RARA COL11A1 IL23A MAEA ABCG1 TLR4 FGF7 THY1 MMP12 DNTT COL6A3 CXCL12 LAMA2 IL12B
APOA4 LAMB3 SERPIND1 LAMC2 MFAP2 BMP4 KDR DECR1 FOXP3 HPX TNFSF11 COL11A2P1 CTSB COL11A2 PEPD SAA2 CHD1L GNRH1 PPARA IL4 PGF NGF NPHS1 MUL1 IGF1R
IL1RN MATN1 ADAMTS3 IL17A COL9A2 EBI3 GGT2P FLT1 VLDLR LTF CALCA CTSS IGFBP7 COL6A2 MBL2 CD40 VCL COL9A1 SREBF2 NPPA IL12RB1 COL5A2 ITGA5 TGFBR2 BAX
TNFRSF1B LIPG STAT3 USF1 POMC F10 APOC1 GLB1 DSPP LGALS3 CDH5 TIMP4 CCL3 PON2 SOST FDPS IL2 MGAM PRG4 IGFBP4 SYK ESAM FBLN2 COL4A2 MGP
GDF5 FOS FCN2 GJA1 CCR2 COL9A3 AHSG CMA1 SULT2A1 SREBF1 BMP6 ASRGL1 BCHE SFTPD ACTB NAMPT ACTG1 ITGA1 EGFR COL14A1 NID2 GHR IL27 CXCL10 FBLN1
TNXB TNXA KLKB1 C1S AGER DLL1 CCND1 GAPDH ADAMTS13 PROM1 MAPK3 SCARF1 PIK3C2A ITGA4 TLR2 GP1BA HRG MET F13A1 HGF ITGB4 KERA MAPK8 HMGA2 RAC3
RAC1 MMP25 AGT KLK3 TNMD PLOD2 SERPINA1 CTSD LRP5 PON3 ANGPT1 SDC1 P3H1 FBXL20 ANGPTL3 HBEGF MEOX2 HRAS NSG2 ITGA3 MB AKR1B1 INSR LAMA5 ANGPTL4
LTBP1 CD86 CXCL1 VDR COL4A6 AAAS COX5A TJP1 CRTAP FASN IL18 RBP4 S100A4 CEL PTGIR TG CTSG THBS2 SRY MRC2 CDKN1A DNAH8 TGFBR1 EDNRA IVL
PRL NR3C2 FLG HMGB1 PLCG2 MAPK14 APOD ABCG5 PTGS1 APP CYGB C5AR1 SOD3 AGTR1 LAMC1 MUC2 ABCG8 HMOX1 LRP2 NOTCH1 HSPG2 ITGB2 THPO GHRL JAK2
GFAP CTSL MMP10 SMAD4 FCN1 TGFBI MCAM PXN RPSA CD63 C1R SPINK5 ITGAV OCLN CSN2 COLQ LTBP2 CDK4 OSM CXCL16 HLA-C TBXAS1 AMELX NCAM1 COG1
LOXL2 AMELY ILK SOX5 TBXA2R KRT14 CADM1 GDF6 PRTN3 PTGDS APOM HIF1A CCL5 CDH2 FBLN5 ITGAL SOAT1 GSTA3 GPX2 ERBB2 EPO NPC1L1 GSTA4 GSTA1 GSTA2
NPHS2 PNLIP NOG PLGLB1 SOX6 TNFRSF1A CCN1 MUC5B COL8A1 SERPINB1 LEPR PRF1 LYVE1 TGM2 HAS2 IRS1 IFNA1 GH1 DKK1 MFAP5 PLA2G2A DPP4 LTBP3 SST CD80
NPC1 MATN3 VEGFC KRT19 EMILIN1 ENO2 APOF AMBP FCN3 STAT1 ANGPT2 MATK MBTPS1 ETV3 FDFT1 B3GAT1 TAC1 OGN COL8A2 CARD17P CHI3L1 FASLG CAV1 VASP GSN
IGKV1-17 LALBA EGR1 MMD LGALS1 LOXL1 LAMA4 CASP9 MASP2 GPIHBP1 NOX4 FURIN MMP16 NSF IL27RA PARP1 CDK5R1 HSPA4 MAPT CCL4 MASP1 FSHR MUC1 CTSC IFNG
FRAS1 DMD KRT18 SELL BMP3 COL13A1 C1QA CFH IL13 GSR SERPING1 ACE2 CD151 INHBA FABP2 GC TBX21 MIF CHAD POSTN POU2F3 CCL13 HSPD1 LRP8 P4HB
RNASEH2A CD9 WT1 FGF23 ADIPOQ ITGB8 MTOR NAAA SCD LAMA1 CCR5 GDF7 PLOD1 PLA2G10 BSG TINAG FGFR1 RXFP1 ITM2B GP9 NOS2 CFP TAGLN CD83 IL12RB2
FABP4 TGFA PLOD3 CYP2E1 RNASE3 MATN2 CXCL9 HAPLN1 CXCR2 CASP8 PDGFRB FCGR2A SERPINA5 C1QBP MMP11 TSKU CDK2 MSTN ITGB6 IRF6 PCDH8 IGHV3-30 FREM1 MLX CLU
ITGB7 PTEN CALM1 LIPE CDC42 PDPN IL2RA REL CALM2 NELFCD ITIH4 CALM3 RDH11 LAMA3 CYBA PLCL1 CXCL5 IFNGR2 LAP3 CCN3 PAPPA2 LBP UTS2 IFNGR1 DPT
KRT10 NPPB NPR1 GET4 PPIB MBP AR FBN3 ADAMTS1 TIE1 ACTA1 STAT4 SFTPC NFKBIA TRIM37 ADM OPTC GUSB GUCY2C IL6R KRT3 IDO1 RPS19 HTRA1 CFB
HSD3B1 PRELP PGR DLX5 CCL20 INHBB CXCR3 FGFR2 ADRA1D SHH MMP19 DUOX1 COL12A1 LAIR1 FGFR3 NR1H3 DGAT1 CFD BCAM MDM2 FREM2 ESR2 DGAT2 NPS BDNF
PCOLCE LOXL3 CHRD PTH1R DUOX2 INSL3 NES LAX1 MCM8 AQP4 DPYD SP1 MPV17 CBS IL11 NR3C1 BCL2L1 CABIN1 KRT8 SERPINA4 HCAR2 ANG TFR2 BCL2 GHRH
GRB2 CTRL PTCH1 MYLK PTAFR RELN TNNT2 MYD88 PROC MYOG MYOD1 CD163 S100A9 MSR1 FKTN LAIR2 RECK PHYH STAT6 SDC4 SOCS3 MYH11 PTPN11 COL15A1 ARL6IP5
ECM1 NR1H4 IFNB1 LATS1 ETS1 SORT1 NOTCH4 ICAM2 WNT3A ANXA2 CDK6 CYP27A1 PSRC1 CCL18 PROCR LCN2 MYLIP TTPA HAS1 SERPINB2 CLDN7 CLDN1 WNT5A IFNA2 CD47
SIRT1 TAP1 CALR RRBP1 CCL11 CXCL2 PSMC6 FRZB FCGR1A S100A8 IRF1 HRH2 ASPN NGFR MRC1 SLC2A1 LYN TLR3 CCR1 SLC40A1 CR1 GIP CSH2 ZHX2 KRT7
MEPE DSG1 CELSR2 CENPV CD19 GSK3B HNF4A ABCB4 KRT5 NT5E DSG3 MIR21 CCN4 APOL1 JAG1 SLC45A2 CES1 FADS1 PRSS1 LTA MAP2K3 CD69 PER1 ALOX5 C4A
SOAT2 PTK2 EFEMP2 NOTCH3 MMP26 CNR1 FLNA SUMF1 MSX2 FKBP10 LRP6 TERT CA2 PPIG TBX1 LAMB1 SLCO1B1 CNMD CSF1R FGF21 CSH1 MME IGF2R MIA MPIG6B
DSP ATP12A CXCR4 ATP4A RETNLB CTHRC1 CCR7 HJV CYP3A4 NANOG CILP2 ABO PER2 SYP AVP COL19A1 G6PD LPO ENG VEGFB CD5 SMTN CSN3 KRT12 HAVCR1
GATA3 MMP28 IL3 CXCR6 ROCK1 LOXL4 CILP GPX3 MAPK1 GDNF TAF1 ZNF469 GAST ADAM12 SCGB1A1 PTGES PTPN22 TSLP TFG CDH11 PLIN2 ITLN1 FGL2 LPP UMOD
ITGA7 TLR9 EIF2AK3 MUSK EPYC PLA2G4A CYP11B2 FYN IL10RB HAS3 CALD1 KLK1 TTN AMBN CDKN1B PCSK7 CAST TFF3 SLC1A2 VIP SAR1B GDF15 PKM PREP GREM2
LMX1B SCX PTGER4 POLDIP3 SERPINA12 ADA P4HA1 HTT PNPLA3 MMRN1 CLEC1B VSX1 NPPC CREB1 HLA-DRB1 CDKN2B NPY CALCR ACVR1B CFHR5 CDKN2C PLVAP TXNL4B ID1 PAX7
DNM2 ABCG2 SEMA3A COL5A3 ALLC SAA4 LDLRAP1 A2M SDC3 GZMB CCN6 GJB6 ERVW-1 TAT IGFALS ANXA1 GATA4 CLDN5 PI3 GAS6 RARRES2 GPANK1 IL12A ROCK1P1 MYOCD
MKI67 PDE5A AOC3 PRRC2A BCAN IFNL3 CYP2B6 MANF FREM3 CSTB IL5 COL25A1 LTBP4 CXCL11 CD81 STAB1 SFN SYNPO CCL7 ADCY2 MOG TP63 FGF4 CPB1 CCL19
RICTOR FAP EFEMP1 KRAS PRIMA1 SLC25A16 TRIAP1 COL27A1 SMAD5 GLS2 FGF10 NRAS FADS2 TNFSF10 PDGFC PROX1 NCAN TPM1 PRSS21 FANCL TLL1 FGD1 DLK1 AMFR GREM1
CEBPB IL32 PEMT TYK2 IRF5 COCH TNIP1 NF1 ANGPTL2 FCGR2B CTLA4 HBE1 THBS4 POMGNT1 PTN KLF4 TNR CD55 SELPLG AREG RLN1 ADAMTS2 CYP4V2 CPA6 WARS1
VEGFD CDK5R2 HLA-B AZU1 FGF9 MMP15 PAEP GRHL1 ZFYVE9 ARG1 TRH ADGRG1 MFGE8 HDAC9 LCP2 XYLT1 FGL1 GLP1R GPI CCR6 CHGA VAV1 TH TGM1 PTPRD
CDKN1C ENAM PTPN12 SERPINF1 LRP1B ABCB1 ACVR2A C1QC RAP1B CBLIF PTPN1 HAND1 UBAP1 LARP6 F2RL1 CSF3 MDK HAND2 TXN DAB2 IRS2 P4HA2 SFRP1 HSP90AA1 ALOX12
CD2AP NOX1 S100A12 IL1R1 IL18RAP AEBP1 DES EMILIN2 HSD11B2 LEF1 UTRN FGR JMJD6 CCL17 TMEM132D HMGA1 MIB1 CHRFAM7A CYP1A1 SMPD1 MBTPS2 AMTN ADAM10 FUT4 OMD
TWIST1 SLC6A4 DCLK3 CXCL14 P2RX7 MFAP4 MGAT4C F11 CX3CR1 NRP1 CXCR1 MAG MYOC MPL HNF1A CD276 S100B CASR HLA-DQB3 ENO1 TNNI3 TNFSF13B MLXIPL MATN4 RXFP2
ADAM17 ADIPOR1 ADRB3 ATR RB1 CLEC3B KITLG ALK SLPI JAK1 MUC4 GPR176 THUMPD1 TRIB1 PDXK TSHR BMI1 LAMP1 PHEX GFER OR4F29 CD59 HLA-A ANPEP CSF1
POMT1 NFAT5 IL18R1 IFITM5 PAX1 CXCL13 F13B COL6A5 HLA-DRB4 SERPINA2 CXCL3 SH2B3 PKD1 TEX14 PTPRO KRT15 PNMA2 OAT TPO KIR2DL2 PADI4 ATP1A1 FTO TLR7 TBX2
PMEL TLR1 HACD1 ZNF384 PPP1R12A APOC4 CX3CL1 AMY2A CYP2C9 PLCG1 HMGCS1 IL22 TRAF3IP2 HYAL2 AHR APOBR PYY TYMP NCF1 GLI1 TNFSF15 GDF11 CYP19A1 FOXO1 SERPINB6
TAGAP KIF6 RAC2 MSX1 PRODH ADAMTS10 SOX2 CLDN11 ALCAM RFC2 CCK HSD11B1 PPARD CCR3 HLA-G MEFV PDGFRA GAL HABP2 PER3 ELOVL6 GPC3 CAMP ATP6AP2 NAT10
GNAS BTK CEMP1 CCL21 NAPSA GOLPH3 HNRNPD EPHB4 BMPR2 CDSN ADAM15 PCOLCE2 RET KHDRBS3 KRT4 PAX2 PLEK GDF10 CNTN1 SRRM1 CRYAB TYR CXCL6 SRF CSNK2B
KRT20 STX1A REG1A SLC1A3 LORICRIN IGLV5-48 ADSL IL23R EFNB2 ST14 BLOC1S4 CLEC4D TNFAIP3 NKX2-3 IFITM2 RPS6KB1 LGALS13 IGSF1 ELP1 COL24A1 PHF12 SPHK1 HGD BMP5 MGAT5
NTN1 IL1R2 HOXD3 ACVR1 TMSB4X HEBP1 GCK TXNL1 TGFBR3 FLT3 PTPRC WNT1 MAP2K1 TNS1 HPN IGLV3-10 FOXA2 ARHGEF1 BCKDHA M6PR CTTN GDF9 MMP17 IGBP1 ADRB2
KLK8 SMUG1 IGLV7-43 C5 SERPINA7 NOVA2 P2RX1 BIRC5 BACE1 CYBB KRT16 TNFRSF14 GPC1 KL LCK STX2 PAX6 GRP PPY JUND MUC3A SAG AK6 KLF10 IL18BP
ANXA7 SPG7 GLUL TCHH TNFRSF18 CST4 SMAD6 DST ANOS1 CREB3L2 PTPN3 NOD2 SYT1 CD5L PZP MYF5 AOC2 STX4 SRRM2 FOSL1 ITGA10 SDF4 SPINK1 KCNJ10 CIB1
PLIN1 TYRO3 CCND2 PRDM5 FLAD1 C1QTNF5 MYH9 CCT4 REG3A IL7 CNTF MNX1 SQLE CFAP74 COMT NLRP3 ADAMTS14 SIX1 KRT1 LCA10 EFNB1 FANCB YWHAQ XIAP XYLT2
CD58 CCL22 ACLY PSEN1 ANGPTL1 NUTM1 CUBN SERPINE2 PLAUR NFE2L2 SORL1 CTSA NTF3 ADAMTS12 CRIM1 PDGFD TNFSF4 FOXF1 PRSS3 ANTXR2 ACTA2 MRAP FGF19 FKRP TFF2
GRAP2 KLK7 CCNB1 ZEB1 KRT13 ADH1B SERPINA6 FLT4 FGF5 KLF6 HBB NCF1C TLR5 RAPSN HEY1 WNT10B COLEC12 ADORA2A PDGFA MPI OPLAH KLK6 JUNB ENPP2 MAN2C1
B4GALNT2 PCSK6 NFKB1 MLANA CTF1 NFIC IL4I1 GRN COASY CD38 LTA4H CCL8 CDIPT PKLR NAA50 SRPX2 NFIX CTSH PTPA MYCN FAAH BCL2L11 GH2 KAT5 MYH6
ODAM ADIPOR2 PPP1R3B ACAT1 ODC1 NTN4 AQP1 ST8SIA2 SMOC1 CLPS MIXL1 NFATC1 COL22A1 RUNX1 SFRP2 LMNA CHL1 MAPK9 LAMC3 IL15 NFIB ITGA11 GALNT2 C1QTNF1 NELL1
GSTP1 RELA EREG TUBA1A RORC TWSG1 ABCB11 ADAM9 EFS CLEC12A ANGPTL5 THADA VIL1 UBR5 KLK5 TMEM51 EDNRB RALA HNF1B CHAT G6PC1 XPNPEP1 ZBTB16 PGC PNMA1
MANBA ANK1 RBM44 S100A13 BLMH YBX1 DLL4 PDE4A CA9 NRG1 PIK3CG PNPLA2 GDF2 SPOCK1 PDE9A IL2RB MARK3 DAND5 ROCK2 LGALS3BP LSS RPE65 CD200 ADRB1 KCNJ13
FSTL1 STAR PHF6 PTGIS NONO NEUROD1 MSMB TNFRSF12A SOX17 PYCR1 MED28 C1QB HDLBP MS4A1 ID2 HLA-DQB1 NKX2-1 SFTPB AKT2 NFIA LRG1 COLEC10 CD74 MCRIP2 GSTT4
HLA-DMA P3H2 PCYOX1 DSC3 PTPRU MMP20 CBY3 CCND3 GSTT1 OTOL1 CASP6 CDH13 MTR PAX3 TINAGL1 CCN5 LCT CFTR LIPA ACSS2 CCL15 FIBCD1 LAMP2 SMURF2 TNFSF14
CIDEB KLF5 HMGCS2 B3GALT4 HADHA RXRA MX1 CD209 LY96 CXCR5 CCL24 MIA3 DLX3 GAP43 PANX1 PAK1 IGLV3-9 NDST1 GPR83 NPC2 GP5 COLGALT1 ACKR5 CA10 CD1D
CSTA

Gene set: extracellular region part
Any constituent part of the extracellular region, the space external to the outermost structure of a cell. For cells without external protective or external encapsulating structures this refers to space outside of the plasma membrane. This term covers constituent parts of the host cell environment outside an intracellular parasite. (Gene Ontology, GO_0044421)
